Relations of Homo sapiens CCDC82 in curated interaction databases, through Pathway Commons

CCDC82 interacts with ALB (IntAct/BioGRID) [PMID 28514442, 33961781]; CALML3 (IntAct/BioGRID) [PMID 28514442]; COPS7A (IntAct/BioGRID) [PMID 26496610]; CSNK2A1 (BioGRID) [PMID 35271311]; CSNK2A2 (BioGRID) [PMID 35271311]; CSNK2B (BioGRID) [PMID 35271311]; DDX39A (BioGRID) [PMID 32393512]; EPPK1 (BioGRID) [PMID 33961781]; HNF4A (BIND) [PMID 14988562]; IGKC (IntAct) [PMID 28514442]; LY6G6C (IntAct/BioGRID) [PMID 28514442]; MARK2 (IntAct/BioGRID) [PMID 26496610]; MED12 (IntAct/BioGRID) [PMID 26496610]; NETO2 (IntAct/BioGRID) [PMID 26496610]; PKP1 (IntAct/BioGRID) [PMID 28514442, 33961781]; PKP3 (IntAct/BioGRID) [PMID 28514442]; PSMD10 (BioGRID) [PMID 28514442]; RALBP1 (BioGRID) [PMID 35271311]; SERPINB5 (IntAct/BioGRID) [PMID 28514442, 33961781]; SGF29 (IntAct/BioGRID) [PMID 26496610]; SSRP1 (BioGRID) [PMID 35271311]; SUPT16H (BioGRID) [PMID 35271311]; TF (IntAct/BioGRID) [PMID 28514442, 33961781]; TINF2 (IntAct/BioGRID) [PMID 26496610]; TOMM34 (IntAct/BioGRID) [PMID 28514442, 33961781].
CCDC82 interacts with TRIM29 (IntAct/BioGRID) [PMID 28514442, 33961781]; TRIM67 (BioGRID) [PMID 36215168]; VHL (IntAct/BioGRID) [PMID 17353931].